Organism: Mus musculus
Source: Enrichr library KOMP2 Mouse Phenotypes 2022
Set type: genes associated with a phenotype
Resource: https://www.mousephenotype.org/

Genes (37):
Nwd2 Iglon5 Shld1 Nucb1 Prss55 Trappc1 Tspan32 Cluh Myoz1 Pole2 Fsd2 Cactin Ubtf C1qtnf12 Rpe Fam53a Anxa13 Rnd2 Wdr11 Ube2f Galnt13 Cand1 Pdcd6ip Chmp2b Sun5
Larp1 Sorl1 Cndp2 Naa10 Dnmbp Clasp1 Kcnh8 Acoxl Nol3 Phactr1 Stag1 Gp2

Gene list: Enlarged Seminal Vesicle (MP:0002997)
